Organism: Homo sapiens
Source: Enrichr library DisGeNET
Set type: genes associated with a disease
Resource: https://www.disgenet.org

Genes (10):
- JUP (junction plakoglobin)
- BANF1 (barrier to autointegration nuclear assembly factor 1)
- GPD1L (glycerol-3-phosphate dehydrogenase 1 like)
- PPP1CB (protein phosphatase 1 catalytic subunit beta)
- TRPM4 (transient receptor potential cation channel subfamily M member 4)
- MYH7 (myosin heavy chain 7)
- POMC (proopiomelanocortin)
- LCT (lactase)
- GYG1 (glycogenin 1)
- SCN5A (sodium voltage-gated channel alpha subunit 5)

Set: Right bundle branch block
